Organism: Homo sapiens
Source: ChEA3 tissue library, cervix
Content: genes co-expressed with the factor in samples of this tissue

Co-expressed genes (300):
TRGV4, EEF1DP2, AGAP13P, FAM238B, TPTE2P5, RP11-434D12.1, RP11-1223D19.1, FAM25A, ZCCHC18, FAM25BP, CTXND1, RP11-795F19.5, RHEX, ADIPOQ, SPINK7, NDP, SLC18A2, CLSTN2, CAPN3, RP1-37E16.12, GSTM5, FTCDNL1, OR5AH1P, IGKJ3, LILRP2,
RP4-614O4.11, RP11-404P21.9, DSG1, RP11-132M7.2, PDE4DIPP4, OR7E101P, CDR1, FAM3D, RP11-1036E20.7, CRNN, LINC02572, OR52V1P, AC055876.1, AC130709.1, PIK3R6, RP4-809F18.1, FXYD2, HCG22, IGKJ2, PARP4P3, RNF186, GPAA1P1, PRSS51, RP11-182J1.14, FAM238A,
PNOC, ANTXRLP1, RP11-294C11.9, SIGLEC17P, AL365273.1, RSU1P3, TRGV1, H3-7, ZNF727, KIF28P, LINC02881, IGKJ1, HSFY2, DEFB109D, CADM3, PRSS2, MUC3A, OR51C1, OR5BT1P, H3P4, CYP4F24P, CH17-385C13.2, RP11-613H2.1, AC131097.4, REG3A,
ALDH3B2, RP11-403I13.4, ACSM5P1, NUS1P2, RP11-522B15.6, RP11-301M17.1, PGBD4P3, FMO2, CTD-2285G11.1, SAA2-SAA4, RP11-369J21.13, FIGNL2, PGAM2, RP11-166N6.3, GPR79P, LDC1P, NTF3, GOLGA8M, PRAC2, AC016582.2, AC023908.1, GRIFIN, NKD1, CSPG4P5, MUC22,
RP11-382B18.5, GUCY2C, MGAM2, HMGN2P15, ACSM1, UGT2A3, CAVIN2, TRBV27, MYBPC1, RP11-402G3.5, RP11-236F9.2, FXYD6-FXYD2, RP11-322N21.2, MYCN, RP11-65B7.2, RP11-15B24.3, DEFB109B, RP11-266K4.1, BMS1P3, BMS1P21, DEFB109A, CEACAM20, HMGN2P35, RP11-433C9.3, ZNF705A,
MRPL42P4, PTP4A1P6, MRPL35P3, SMIM10L2A, FXYD6, KRTDAP, TDH, SYT14P1, RAB44, SIGLEC6, SHISA6, RFLNA, CCDC179, RP11-741G21.1, RP5-937E21.8, UBE2Q2P11, PFN1P10, KRT1, AC096579.13, RP11-231C14.6, MS4A15, DLGAP2, GRM5, OR2A1, PPP1R2P2,
DPYS, SPDYE18, MUCL3, UBE2Q2P6, ADAMTS19, FEZF2, ADH1A, PKHD1L1, RP11-885B4.2, RP11-505K9.4, RP11-141C7.2, ACSM5, RP11-143N13.4, CLDN34, ACR, RP11-58C22.1, IGHE, AC005779.2, RP11-294C11.3, IDSP1, TEX26, NKX6-2, RP11-74M13.5, ADH1C, IGKJ4,
SSPOP, PTENP1, CALML3, RP11-73B2.6, RP11-481L19.3, RP11-23J9.7, ENPP7P2, AC004381.8, FAM90A2P, HMGN2P38, FOXD3, RP11-144C15.1, ADGRF5, RP1-131F15.2, ACSM4, TMEM238L, NRXN1, RP11-206L10.8, CDX1, CCDC196, RP11-113C12.4, RP11-119J18.1, TSSK1B, RP11-472I20.5, C3orf85,
AKAP17BP, YWHAEP7, RP11-403I13.9, PFN1P4, INHCAP, RP11-96C23.11, SEC16B, TRIM26BP, CTD-2547E10.6, CFAP47, ANKRD62P1, RP11-508N22.9, RP11-303G3.6, CTD-2104P17.1, RBBP4P2, PFN1P3, RP11-574E24.3, CFAP99, PAH, ADAM20P1, RP11-848G14.2, RP11-403P17.5, RTL1, AC144568.4, HMGB1P35,
RPS21P4, SCGB2A2, ITLN2, GCSHP3, CTC-250P20.2, PPP1R2P1, DES, GS1-259H13.13, OR5BK1P, RNY4P13, FAM25G, RP11-98L12.2, CILP, TPBGL, ADAD2, RP11-100G15.10, CYP4F25P, TAS2R12P, GLUD1P6, FGF14, VPS11, RP3-454G6.2, RP11-343C2.7, PPP1R2B, TFF3,
AC007875.2, RIMBP2, PLAC9, RP11-307N16.6, CH17-478G19.2, TRGV2, FAM90A1, RP13-210D15.4, ANKFN1, TMEM191B, RP11-506K19.1, RP11-481L19.2, TSPEAR, LMOD1, BP-2171C21.2, RP11-340E6.1, CYP2G1P, FOXS1, FAM90A12, RBBP4P4, AC090958.5, VWFP1, XKR7, UBE2Q2P16, ARSL,
CTD-2666L21.1, RPL23AP51, CTB-16J4.1, LRCOL1, FAM187B2P, WEE2, CTD-2207L17.1, PFN1P8, TBC1D26, LAMP5, SRD5A2, DIRC3, ACOT6, RP11-727A23.1, RP13-210D15.9, RPL13P6, IGSF22, CH17-13I23.3, RP11-844P9.2, RP11-211N8.3, IGKV1-6, UGT2B7, RP11-690I21.3, AC007237.2, FAM86FP

Transcription factor: LEF1 (lymphoid enhancer binding factor 1)
